# GOBP_REGULATION_OF_TRIGLYCERIDE_CATABOLIC_PROCESS

Organism: Mus musculus
Source: MSigDB 2026.2.Mm, GO biological process

regulation of triglyceride catabolic process

Members (19):
Pik3cg, Ldlr, Sorl1, Pak4, Apoh, Plin1, Fgf21, Apoc1, Pnpla2, Daglb, Apoa5, Gpld1, Abhd5, Apoc2, Apoa4, Apoc3, Plin5, Ppp1ca, Prkaca

Exact source: GO:0010896
